GO term: regulation of protein targeting to vacuolar membrane
Species: Mus musculus
Database: Gene Ontology annotations
Description: Any process that modulates the frequency, rate or extent of protein targeting to vacuolar membrane.
Identifier: GO:1900483
Parent terms: is a regulation of intracellular protein transport; is a regulation of protein targeting to membrane; is a regulation of vacuolar transport; is a regulation of protein localization to membrane
Regulates: regulates protein targeting to vacuolar membrane
Aspect: biological process
Evidence codes: IMP mutant phenotype

Genes annotated directly (1):
- Vamp7 (vesicle-associated membrane protein 7): acts upstream of or within, IMP PMID:18227281
